schwannomatosis 2
Xenopus tropicalis, Alliance of Genome Resources disease annotations

A schwannomatosis that has material basis in germline heterozygous mutation in the LZTR1 gene on chromosome 22q11.2.

Identifier: DOID:0070481
Synonyms: LZTR1-related schwannomatosis; SWN2
Parent terms: is a schwannomatosis
Evidence codes: IEA electronic annotation

Associated genes (1):
- lztr1 (leucine zipper like post translational regulator 1): implicated via orthology, IEA based on LZTR1 (Hsa)
